CASZ1 (castor zinc finger 1)
Homo sapiens, ChEA3 tissue library, skin

Content: genes co-expressed with the factor in samples of this tissue

Co-expressed genes (300):
EVPL, SPTBN2, PLA2G4F, TACC2, IFFO2, RAPGEFL1, TRIM29, CELSR2, CEBPA, HR, RXRA, HIP1R, ZBTB7B, CDC42BPG, PDZD2, NBEAL2, PPL, BICDL1, DUOX1, ZNF750, PKP1, FGFR3, DEGS2, ARHGEF4, SACK1G,
SACK1F, EPHB6, GRHL3, CAMSAP3, TINCR, VIPR1, PPP1R13L, NOD2, GGT6, ZBTB7C, IL20RA, NOTCH3, HS3ST6, LRP4, BICD2, FOXN1, JUP, DMKN, BNIPL, GRHL1, PPP1R13B, ARHGAP40, TGM5, SH3RF2, IL22RA1,
MYH14, LAMB4, EFNA3, B4GALNT3, CYP4F22, TMEM184A, GPRIN2, KIAA1671, PAK6, ARHGAP27, EPN2, KLF4, RALGDS, EPHB3, CLDN1, LTB4R2, PER1, PPP2R2C, POU2F3, JMJD7-PLA2G4B, BSPRY, PTK2B, PHYHIP, CERS3, RORC,
PNPLA7, MFSD2A, PLA2G4E, CH507-42P11.8, ZBTB16, ALDH3A2, CA12, COBL, ANO9, ETS2, IL36R, PARD3, PTPN3, C6orf132, PLEKHN1, MAPK13, ALOXE3, IL17RE, PKP3, CALCOCO1, IL34, BICDL2, HSD11B2, IMPA2, GATA3,
ANKRD35, PLA2G4B, CRYBG2, ARHGEF10L, NECTIN4, ATG16L2, ATP6V1C2, ATG9B, ARHGEF37, MYCL, WFDC5, TRPV6, ABLIM2, TXNIP, TMPRSS13, ESRP2, BRD1, DSP, RASAL1, EPS8L1, RASSF5, RAB40C, KLK11, FHIP1A, ALDH3B2,
PSAPL1, FCGBP, OSBPL2, PLEKHG5, DSC3, GAREM1, ASPRV1, INAVA, LYPD3, ESPN, KRT80, LY6D, SLC46A2, PARD6G, ARHGEF5, RALGAPA2, FHDC1, PPFIA3, CRY2, SEMA4A, GULOP, TSNARE1, ASPG, DUOXA1, ANO8,
POF1B, PIK3C2B, SYTL1, RP11-98L5.5, FAT2, VAV3, PGLYRP3, SLC37A2, SACK1C, YBX3, AHNAK2, MAP3K6, VPS13D, PTK6, TTC22, THBD, BCL6, DLL1, SLC22A23, ARHGAP32, JUNB, FOSL2, CCDC120, CCDC3, IRX3,
KCNK7, GSDMC, KRT10, PIM1, PLB1, TLE3, GRIFIN, CHP2, SBSN, NKPD1, CALML5, TPPP, NDRG2, RNF225, ALDH2, LCE1C, MYO18A, FOXO3, LFNG, TMEM79, ACVR1B, GPR157, ALOX12B, CDHR1, RDH12,
MAB21L4, IPPK, SH3GLB2, KY, KREMEN1, CYP26B1, JAG2, KIFC2, SACK1H, TOM1L2, NIPAL4, TIAM1, ABCA12, ACAP3, LCE2B, BAIAP2, ESYT3, LAD1, RP11-599B13.9, KRT78, DACT2, NEURL1B, LLGL2, SCNN1B, ATP13A4,
ABLIM1, PATJ, TRIM35, CYP4F12, SEPTIN5, KLC3, MAST4, KIF13B, FBXL16, RALBP1, EGLN3, ISM1, SERPINA12, NOTCH1, DCST2, GRB7, GSDMA, LTB4R, ALS2CL, GCSAM, WNT4, EPPK1, IL37, NEU2, CDSN,
ULK3, PLA2G2F, PERP, KCTD15, MARK2, GRAMD4, RHOV, RBBP8NL, NR1D1, FGFR2, KRT1, MINK1, TMEM154, EPHX3, PNRC1, TFCP2L1, MNMIP1, MFSD6, WNK1, CASP14, CTNND1, NHSL3, GRHL2, UNC93A, EMP2,
PPFIBP2, SACK1B, TENT5B, HOPX, ATP2C2, EXPH5, ITPR3, SLC5A1, TRPV3, SMPD3, SYNE2, ANXA9, RDH13, CES4A, PHLDB3, LIPM, EEF2K, PLCH2, IL1R2, SCEL, GABRE, DOCK9, HECTD4, THEM5, SPINT1
